# L-citrulline biosynthetic process

Organism: Canis lupus familiaris
Source: Gene Ontology annotations
Aspect: biological process
Evidence codes: IBA biological aspect of ancestor; IEA electronic annotation

The chemical reactions and pathways resulting in the formation of L-citrulline, N5-carbamoyl-L-ornithine, an alpha amino acid not found in proteins.

Genes annotated directly (3):
- ALDH18A1 (aldehyde dehydrogenase 18 family member A1): involved in, IEA
- OTC (ornithine transcarbamylase): involved in, IBA; IEA
- CAD (carbamoyl-phosphate synthetase 2, aspartate transcarbamylase, and dihydroorotase): involved in, IEA

Identifier: GO:0019240
Synonyms: citrulline anabolism; citrulline biosynthesis; citrulline formation; citrulline synthesis
Parent terms: is a amino acid biosynthetic process; is a non-proteinogenic amino acid biosynthetic process
